Organism: Canis lupus familiaris
Source: Gene Ontology annotations
Aspect: biological process
Evidence codes: IEA electronic annotation

Genes annotated directly: involved in, IEA (57):
APC, APC2, C12orf43, CELSR2, DIXDC1, DLX3, DRAXIN, DVL1, DVL2, DVL3, FERMT2, FZD1, FZD2, FZD4, FZD7, GPC4, GSK3B, KREMEN1, KREMEN2, LEF1, LRP5, LRP6, MIR224, MIR32, NDRG2,
NKD1, NKD2, PKD2, PRICKLE1, RAC3, RNF146, ROR1, SFRP1, TAX1BP3, TCF7, TCF7L1, TCF7L2, WLS, WNT1, WNT10A, WNT10B, WNT11, WNT16, WNT2, WNT2B, WNT3, WNT3A, WNT4, WNT5A, WNT5B,
WNT6, WNT7A, WNT7B, WNT8A, WNT8B, WNT9A, WNT9B

Further genes annotated to more specific terms (36):
- EDNRA (endothelin receptor type A)
- PYGO2 (pygopus family PHD finger 2)
- AXIN2 (axin 2)
- EDNRB (endothelin receptor type B)
- SFRP4 (secreted frizzled related protein 4)
- FZD10 (frizzled class receptor 10)
- NID1 (nidogen 1)
- MYOC (myocilin)
- SFRP5 (secreted frizzled related protein 5)
- FZD6 (frizzled class receptor 6)
- ADGRA2 (adhesion G protein-coupled receptor A2)
- CAV1 (caveolin 1)
- FRZB (frizzled related protein)
- EP300 (E1A binding protein p300)
- NID2 (nidogen 2)
- RECK (reversion inducing cysteine rich protein with kazal motifs)
- EDN1 (endothelin 1)
- FZD3 (frizzled class receptor 3)
- PYGO1 (pygopus family PHD finger 1)
- CCDC88C (coiled-coil domain containing 88C)
- RYK (receptor like tyrosine kinase)
- SIAH2 (siah E3 ubiquitin protein ligase 2)
- FRAT1 (frequently rearranged in advanced T-cell lymphomas)
- TMEM67 (transmembrane protein 67)
- GATA3 (GATA binding protein 3)
- SNAI1 (snail family transcriptional repressor 1)
- CTNNB1 (catenin beta 1)
- EGF (epidermal growth factor)
- SFRP2 (secreted frizzled related protein 2)
- FZD5 (frizzled class receptor 5)
- RAB5A (RAB5A, member RAS oncogene family)
- FZD9 (frizzled class receptor 9)
- BCL9 (BCL9 transcription coactivator)
- FZD8 (frizzled class receptor 8)
- SMAD7 (SMAD family member 7)
- BCL9L (BCL9 like)

GO term: Wnt signaling pathway
The series of molecular signals initiated by binding of a Wnt protein to a frizzled family receptor on the surface of a target cell and ending with a change in cell state.
Identifier: GO:0016055
Synonyms: frizzled signaling pathway; frizzled signalling pathway; Wg signaling pathway; Wg signalling pathway; Wingless signaling pathway; Wingless signalling pathway
Parent terms: is a cell surface receptor signaling pathway
Child terms with annotated genes: non-canonical Wnt signaling pathway (24); canonical Wnt signaling pathway (67)
